Organism: Homo sapiens
Source: ChEA3 tissue library, skin
Content: genes co-expressed with the factor in samples of this tissue

Co-expressed genes (300):
HSPD1, FAM169A, AGPAT5, NUP205, LARS1, ARHGAP19, SET, HSPA4, IARS1, IPO7, CEBPZ, XPO1, NPM1, AZIN1, HSPA9, HNRNPC, HSP90AB1, DDX21, LRPPRC, CSNK2A1, PAICS, USP10, NLN, RRP1B, CTD-2561J22.2,
MSH2, CSE1L, TXLNG, USO1, KDM1A, CKAP5, LDHB, XRCC5, UBA2, SUPT16H, TARS1, KLHL23, RP5-862P8.2, RPRD1A, IPO5, ANAPC1, G3BP1, CCT4, USP28, DHX9, BUB1B, ENOPH1, BMS1, LIN28B, XPOT,
RP11-382A20.3, PCDHAC1, PRPF40A, BNIP3P9, PLS1, TRIM37, NARS1, SINHCAF, CAPRIN1, SMARCC1, CBS, IGF2BP3, TRIM71, XPR1, IGF2BP1, API5, LIN28A, MSH6, RIMS4, MSANTD3-TMEFF1, CCT2, CDC25A, CD24, XPO5, HMMR,
G3BP2, NDC1, ARID3B, VWDE, RP11-420K14.3, CBX1, SRP72, EPRS1, SERBP1, CECR2, H1-6, GMPS, HAUS6, MTHFD2, KIF2A, PGAM1, HSPA13, L1TD1, RFWD3, USP9X, DESI2, SEPHS1, BEND4, POLR3G, FZD5,
PPP1CC, ETF1, ACVR2B, NR6A1, ZIC5, NAA50, GALNT7, HSP90B1, SALL4, PDE9A, RP11-554D14.2, SNRPN, ZC3H15, DSG2, NUCLEOLIN, USP44, HDAC2, OLA1, HTR7, ORC1, ICE1, MTREX, BLM, DNMT3B, MRPL3,
RBM27, RFC1, STRBP, RCC2, NUDT10, RAB39B, DLGAP5, GLO1, NUCKS1, RP5-1155K23.4, CBX2, UGP2, RP11-255A11.4, DEPDC1B, NIPSNAP1, CRIP3, ADD2, WDHD1, CCT6A, SMARCD1, EIF2S2, NUDT21, ANKRD18CP, WDR75, CCT8,
CMTM4, PAWR, AASS, SALL2, FNBP1L, SLC38A1, ERCC6L, AGTPBP1, UNC5D, CRIPTO, RCOR2, DCLRE1A, CHST4, CAMKV, GRID2, C1GALT1, TASOR2, ALDH18A1, ZNF732, AC124312.1, LMNB1, EEF1A1, BNIP3P22, TSR1, CENPH,
OGDHL, ZNF92, JPT2, RBM12, KIF5C, DHX15, SYT1, NOL11, NCAPG2, KPNB1, ABCE1, HASPIN, MAN2A1, PTGES3, TNPO1, CRYGEP, SMARCA5, ARL5B, FAR1, PLK4, MARS1, NUP155, IARS2, SLC16A1, PPM1G,
PRKCI, METAP1, SSRP1, EIF4G2, GEMIN5, KLKB1, PARP1, PIK3C2A, PSIP1, KIF1A, PHC1, HYOU1, VRTN, KLHDC7A, HK1, PDIA6, ANP32A, TOMM20, YBX1, CBX3, RSL1D1, HMGB3, SLC45A3, PLEKHA8, POLR1B,
CCT5, CCNA2, NOLC1, MCRIP2P1, TUBB2B, IPO11, DTL, URB2, ZNF845, BUB1, SYT6, YWHAG, LMAN1, TMPO, NRAS, EPCAM, XRCC6, RPL6, DLAT, CNOT1, PHC1P1, PHF21B, NAP1L1, PPAT, RBBP8,
YME1L1, LAPTM4B, EIF4B, TMEM178B, HSDL1, ZNF204P, ZIC2, XRN2, TRIM28, STK26, TCEA1, TUNAR, TET1, KCNG3, CSDE1, HMGN4, NUP133, ACSL4, LARP7, ATP13A3, ZIC3, GABRA5, PTPN11, RP11-667M19.9, ASCC3,
MIB1, YBX2, SNRPA, HEATR1, GPR19, GSPT1, PDIA4, HSD17B12, METAP2, PDZD4, MCM10, AFG3L2, OR2C3, DSCC1, N4BP3, ORC2, CEP85, RAC3, CTD-2331H12.5, PDS5A, EXOC5, YWHAQ, PODXL, HPCAL4, TCP1

Transcription factor: ZNF146 (zinc finger protein 146)
